# absent neural folds

Organism: Mus musculus
Source: Mouse Genome Informatics, Mammalian Phenotype annotations of single-gene genotypes

absence of the elevated margins of the neural groove

Genes whose perturbation gives this phenotype (4):
- Afdn (afadin, adherens junction formation factor): Afdn<tm1Mrcr>/Afdn<tm1Mrcr> PMID:10469590
- Apc (APC, WNT signaling pathway regulator): Apc<tm3Mmt>/Apc<tm3Mmt> PMID:12645927
- Foxh1 (forkhead box H1): Foxh1<tm1Jlw>/Foxh1<tm1Jlw> PMID:11358869
- Gcsh (glycine cleavage system protein H (aminomethyl carrier)): Gcsh<em1(IMPC)H>/Gcsh<em1(IMPC)H> PMID:33569080

Identifier: MP:0012165
Parent terms: is a abnormal neural fold morphology
